MAP3K8 (mitogen-activated protein kinase kinase kinase 8)
Homo sapiens, KEA3, Cheng.KSIN library

Content: kinase-substrate interactions compiled by Cheng and colleagues

Substrates (22):
- ABL1 (ABL proto-oncogene 1, non-receptor tyrosine kinase)
- CAMKK1 (calcium/calmodulin dependent protein kinase kinase 1)
- CDK1 (cyclin dependent kinase 1)
- CHEK1 (checkpoint kinase 1)
- CREB1 (cAMP responsive element binding protein 1)
- CRY1 (cryptochrome circadian regulator 1)
- EIF4EBP1 (eukaryotic translation initiation factor 4E binding protein 1)
- EIF4G1 (eukaryotic translation initiation factor 4 gamma 1)
- EZR (ezrin)
- GRK5 (G protein-coupled receptor kinase 5)
- H2BC3 (H2B clustered histone 3)
- MAP2K1 (mitogen-activated protein kinase kinase 1)
- MAP2K2 (mitogen-activated protein kinase kinase 2)
- MAP2K3 (mitogen-activated protein kinase kinase 3)
- MAP2K6 (mitogen-activated protein kinase kinase 6)
- MAP3K14 (mitogen-activated protein kinase kinase kinase 14)
- MSN (moesin)
- NEUROD1 (neuronal differentiation 1)
- PLK1 (polo like kinase 1)
- RDX (radixin)
- RPS6KA1 (ribosomal protein S6 kinase A1)
- UHMK1 (U2AF homology motif kinase 1)
